Organism: Homo sapiens
Source: Enrichr library Rare Diseases AutoRIF ARCHS4 Predictions
Set type: genes associated with a disease
Resource: https://amp.pharm.mssm.edu/geneshot/

Genes (200):
ABL1, ACIN1, AHCY, AKT1, AKT1S1, ALYREF, ANAPC2, ANKRD52, AP3D1, ARFGAP1, ATAD3A, ATN1, ATP2A2, ATXN2L, BAG6, BLTP2, BSG, CAD, CARM1, CCAR2, CDC42BPB, CDK16, CDK2, CENPB, CHD4,
CHERP, CHTF18, CIZ1, CLUH, CNOT3, CPSF1, CPSF7, DAZAP1, DCAF15, DDX11, DDX54, DHX37, DLST, DNM2, DOT1L, DUS1L, DVL1, DVL3, E2F1, EEF2, EIF3B, EIF3C, EIF4G1, ERF, ESPL1,
FBRSL1, FBXL19, FOXM1, FUS, GANAB, GATAD2A, GCN1, GTF3C1, H2AX, HCFC1, HDGF, HIRA, HMG20B, HNRNPAB, HNRNPL, HNRNPUL1, HUWE1, ILF3, INCENP, INF2, INPPL1, INTS1, IRAK1, KDM5C, KHSRP,
KIF1C, KIFC1, LARP1, LMNB1, LMNB2, LONP1, LRRC59, MAST2, MAZ, MCM2, MCM4, MDC1, MEN1, MEPCE, MFN2, MLEC, MOGS, MTA1, MTOR, MYBBP1A, MYBL2, NACC1, NCAPD2, NCOR2, NELFB,
NEURL4, NFE2L1, NOC2L, NOP9, NPLOC4, NSD2, NUP188, NUP205, PABPC4, PACSIN3, PCNX3, PES1, PHRF1, PIEZO1, PKD1P1, POLD1, POLR2A, POLRMT, POM121, PPP5C, PPP6R1, PPRC1, PRKCSH, PRKDC, PRPF19,
PRPF8, PRR12, PRRC2A, PRRC2B, PSMD3, PTBP1, PTPA, RAD23B, RAI1, RANGAP1, RAVER1, RCC2, REPIN1, REXO1, RPTOR, SART1, SBF1, SCAF1, SCRIB, SEC16A, SELENON, SENP3, SETD1A, SF3A1, SF3A2,
SLC4A2, SMARCD1, SMARCD2, SMG5, SMPD4, SNRNP200, SNRNP70, SPINDOC, SRCAP, SREBF2, SRRM2, SRRT, SSRP1, STRN4, SUPT6H, SYMPK, SZRD1, TAF15, TAOK2, TBC1D16, TFDP1, THOP1, TICRR, TMEM201, TMEM259,
TNPO2, TOMM40, TRAF7, TRAP1, TRIM28, TRRAP, U2AF2, UBA1, UBE2S, UBQLN4, UBR4, UBTF, UPF1, URB1, USP19, USP5, VARS1, WDR5, XAB2, YBX1, ZBTB12, ZC3H7B, ZNF598, ZNF768, ZNF865

Gene set: Cataract posterior polar 3
